nephrolithiasis
Homo sapiens, Alliance of Genome Resources disease annotations

A kidney disease characterized by the formation of stoney concentrations in the kidneys.

Identifier: DOID:585
Synonyms: calcium oxalate urolithiasis; calculus of kidney and ureter; stone - kidney/ureter; UAN
Parent terms: is a urolithiasis; is a kidney disease
Child terms with annotated genes: Dent disease (4); calcium oxalate nephrolithiasis (21); uric acid nephrolithiasis (3)
Evidence codes: IAGP association of genotype and phenotype; IEA electronic annotation

Associated genes (20):
- CASR (calcium sensing receptor): implicated, IAGP PMID:20067903
- CAT (catalase): implicated via orthology, IEA based on Cat (Dme)
- CSF1R (colony stimulating factor 1 receptor): implicated via orthology, IEA based on Pvr (Dme)
- FLT1 (fms related receptor tyrosine kinase 1): implicated via orthology, IEA based on Pvr (Dme)
- FLT3 (fms related receptor tyrosine kinase 3): implicated via orthology, IEA based on Pvr (Dme)
- FLT4 (fms related receptor tyrosine kinase 4): implicated via orthology, IEA based on Pvr (Dme)
- GSR (glutathione-disulfide reductase): marker via orthology, IEA based on Gsr (Rno)
- KDR (kinase insert domain receptor): implicated via orthology, IEA based on Pvr (Dme)
- KIT (KIT proto-oncogene, receptor tyrosine kinase): implicated via orthology, IEA based on Pvr (Dme)
- PDGFRA (platelet derived growth factor receptor alpha): implicated via orthology, IEA based on Pvr (Dme)
- PDGFRB (platelet derived growth factor receptor beta): implicated via orthology, IEA based on Pvr (Dme)
- RGS14 (regulator of G protein signaling 14): implicated, IAGP PMID:22396660
- SLC34A1 (solute carrier family 34 member 1): implicated, IAGP PMID:22396660
- SLC9A2 (solute carrier family 9 member A2): implicated via orthology, IEA based on Nhe2 (Dme)
- SLC9A3 (solute carrier family 9 member A3): implicated via orthology, IEA based on Nhe2 (Dme)
- SLC9A4 (solute carrier family 9 member A4): implicated via orthology, IEA based on Nhe2 (Dme)
- SLC9A5 (solute carrier family 9 member A5): implicated via orthology, IEA based on Nhe2 (Dme)
- TGFB1 (transforming growth factor beta 1): marker via orthology, IEA based on Tgfb1 (Rno)
- WWTR1 (WW domain containing transcription regulator 1): implicated via orthology, IEA based on yki (Dme)
- YAP1 (Yes1 associated transcriptional regulator): implicated via orthology, IEA based on yki (Dme)

Further genes annotated to more specific terms (25):
AMBP, BGLAP, CA2, CD44, CLCN3, CLCN4, CLCN5, F2, FN1, IL1RN, MGP, MPO, NHERF1, NHERF2, NHERF4, OCRL, OXGR1, PDZK1, PDZK1P1, PTH, SLC26A1, SPP1, TLR2, TLR4, ZNF365
